Organism: Sus scrofa
Source: Gene Ontology annotations
Aspect: molecular function
Evidence codes: IBA biological aspect of ancestor; IEA electronic annotation

Genes annotated directly: enables, IEA (20):
- CCND3 (cyclin D3)
- CCNK (cyclin K)
- CDK1 (cyclin dependent kinase 1)
- CDK10 (cyclin dependent kinase 10)
- CDK11 (cyclin dependent kinase 11)
- CDK12 (cyclin dependent kinase 12)
- CDK13 (cyclin dependent kinase 13)
- CDK14 (cyclin dependent kinase 14)
- CDK20 (cyclin dependent kinase 20)
- CDK7 (cyclin dependent kinase 7)
- CDK9 (cyclin dependent kinase 9)
- CDKL1 (cyclin dependent kinase like 1)
- CDKL2 (cyclin dependent kinase like 2)
- CDKL3 (cyclin dependent kinase like 3)
- CDKL4 (cyclin dependent kinase like 4)
- CDKL5 (cyclin dependent kinase like 5)
- LOC100513119
- LOC110258060
- MOK (MOK protein kinase)
- VRK3

Genes annotated directly: enables, IEA; IBA (10):
CDK17 CDK16 CDK2 CDK19 CDK8 CDK18 CDK4 CDK6 CDK15 CDK3

GO term: cyclin-dependent protein serine/threonine kinase activity
Cyclin-dependent catalysis of the reactions: ATP + protein serine = ADP + protein serine phosphate, and ATP + protein threonine = ADP + protein threonine phosphate.
Identifier: GO:0004693
Synonyms: CDK activity; CDK, catalytic subunit activity; cyclin-dependent protein kinase, intrinsic catalyst activity
Parent terms: is a protein serine/threonine kinase activity; is a cyclin-dependent protein kinase activity
